Transcription factor: ZFPM2 (zinc finger protein, FOG family member 2)
Species: Homo sapiens
Database: ChEA3 tissue library, pancreas
Content: genes co-expressed with the factor in samples of this tissue

Co-expressed genes (300):
FOXI2, LOXHD1, KLHL6, TREML2, MS4A6A, CLEC4E, RILPL2, SIRPB1, DUX4L16, DUX4L19, TPTEP1, RABGAP1L, DUX4L18, OTOF, C1QTNF9, ACSBG1, GRAMD4P1, FAM90A12, USP17L9P, RP11-583F24.4, KNCN, ANHX, WHAMMP3, IGHV3-75, BPIFB3,
DUX4L46, RIMBP3, FAM90A24, DUX4L17, CICP19, DRD5P2, RP11-358N4.3, DUX4L26, ELL2P2, TESPA1, LELP1, TTC7B, CLEC18C, AC005034.2, GPR31, RP11-822E23.5, OR2M5, ABHD17AP7, GOLGA8DP, PPP1R26P5, REXO1L2P, CABP1, LRRTM4, SLC38A9, SAPCD2P4,
CLEC18A, RAB44, MYO18B, SPDYE15, MTCO1P1, GSG1L, RP11-427G18.1, FAM90A10, SAPCD2P1, ELOA2, RP11-56P9.10, RP11-69H7.2, AQP7, SLC20A1P3, AC009299.4, RP11-775L16.1, LPAL2, BBS5, LINC02898, SPPL2C, CCDC180, RP11-794P6.2, BCRP2, PRM2, SPATA31D4,
SLC24A4, RP11-19P22.7, AC008132.13, AMDHD1, RP11-863N1.4, PATE2, ST6GALNAC2P1, SMAD2, FYB2, TSPY11P, MZB1, KIR3DX1, RP11-564C4.4, GTF2IP13, PPP1R26P3, RP11-192H23.4, MS4A4E, CSPG4P4Y, FOXN4, FAM197Y8, STARP1, TSSC2, FAM90A23, POTEB3, ADAM6,
SV2C, RP11-546B8.6, AC007322.7, DNM1P34, SEC14L5, SUCLG2P4, TUBB1P2, RP11-294C11.9, ZNF470, RP11-10O17.1, BSNDP4, ACTL7B, AC006335.10, METTL21A, CAPS2, RP11-24M17.5, FOXN1, KRT3, MED9, ZAN, GS1-388B5.6, DUX4L25, CCND3P2, RP11-548K12.13, TPH2,
LRTM2, SLC22A20P, KRT71, CES3, CHRNA2, GU182352.1, LIM2, ANKLE1, FCRL3, NOBOX, RP3-359N14.1, GDF2, ADH4, FAM231A, CT476828.20, C4BPB, ADGRE2, RP5-947P14.2, C12orf60, AF238378.7, TLX2, ACKR5, AC010141.6, OTOG, TG,
TMC3, OPN4, ACSM5P1, TBC1D29P, TRAPPC3L, LYZL6, GADL1, MYOD1, DNAH11, ZNF200, RP11-726G1.1, SKOR1, OR5A2, KRT73, LILRB5, SPATA31D1, SHANK1, POM121L12, DUX4L8, SYNE3, RP11-554D14.1, C15orf40, DYNAP, PLA2G2F, REXO1L1P,
POU2AF1, BX004987.1, CACNB4, SLC14A2, KLRD1, ZIC4, OR4B1, NOS2P1, HTR3D, DUX4, RGS6, LILRA2, DMRTB1, OR11A1, KLF8, SLC7A15P, LILRB4, MRGPRX4, RP11-536C10.21, GARRE1, GAS2L1P1, CASP10, GRAMD4P4, KIAA0513, TBC1D1,
ANKRD20A19P, RP11-347H15.6, MYO15A, H2BC15, IL6RP1, SPAG11A, FAM8A2P, CDC27P3, MPO, DLGAP2, KLK3, CDY17P, DNM1P51, TTC34, MRPS5, TSPY3, MYO5BP3, FEM1AP3, CNN2P7, OR4K16P, RP11-705C15.2, KLHL33, RP11-74M13.4, RP11-347H15.1, USP17L2,
VN1R4, AIRE, ARL17A, ADAMTS7P1, SBSPON, AC009947.2, WDR89, RP11-1023L17.2, CDH16, CDH8, SLC2A5, CICP11, OR4S1, CCDC27, TEX9, DUX4L4, ROCK1P1, SPATA31E2P, RP11-308D16.2, ITK, KIAA2012, PATE4, BCAP31P2, MOXD2P, GARIN3,
ACOT11, RP11-395L14.13, KCNA2, SPATA31C1, RP5-1000K24.2, RP5-1063M23.3, ST8SIA1, EPS15P1, CHAT, MTO1, MCF2L2, SCN4A, SMG1P7, INMT, OR7E94P, ERVW-1, NANOS2, ARHGAP28, OR2H1, WHAMMP2, CLXN, RP11-483E23.4, AZGP1P1, RP11-285M22.2, ST8SIA5,
KYNU, WIZP1, PABIR3, MYF5, REXO1L3P, TBPL2, LMAN1L, ZNF562, CRPPA, FP325317.1, SLC1A6, GAPDHP53, TTC24, OR14C36, TSPY23P, NPAP1P6, ACSM2A, CFAP92, CYB5R4, CECR7, AGBL1, SPATA31A7, CYP4F9P, OR10N1P, DUX4L33
